Organism: Homo sapiens
Source: Enrichr library MAGMA Drugs and Diseases
Set type: genes mapped to variants associated with a trait
Resource: https://github.com/nybell/drugsets/tree/main/DATA/GENESETS

Genes (17):
- ABCB1 (ATP binding cassette subfamily B member 1)
- ADCYAP1 (adenylate cyclase activating polypeptide 1)
- ADRB1 (adrenoceptor beta 1)
- ADRB2 (adrenoceptor beta 2)
- ADRB3 (adrenoceptor beta 3)
- BDNF (brain derived neurotrophic factor)
- BGLAP (bone gamma-carboxyglutamate protein)
- CCN2 (cellular communication network factor 2)
- CYP1A2 (cytochrome P450 family 1 subfamily A member 2)
- CYP2C19 (cytochrome P450 family 2 subfamily C member 19)
- CYP2C9 (cytochrome P450 family 2 subfamily C member 9)
- CYP2D6 (cytochrome P450 family 2 subfamily D member 6 (gene/pseudogene))
- CYP3A4 (cytochrome P450 family 3 subfamily A member 4)
- EHMT2 (euchromatic histone lysine methyltransferase 2)
- G6PD (glucose-6-phosphate dehydrogenase)
- GFAP (glial fibrillary acidic protein)
- HSPB2 (heat shock protein family B (small) member 2)

Gene set: Propranolol
